Organism: Homo sapiens
Source: MSigDB 2026.2.Hs, GO biological process

Members (66):
ABCB11, ABCD1, ABCD2, ABHD5, ACACB, ADIPOQ, ADIPOR1, ADORA1, ADRA2A, ADRB3, AKT1, AKT2, ALK, ANGPTL3, APOA2, APOA4, APOA5, APOC1, APOC2, APOC3, BSCL2, C1QTNF5, CARTPT, CIDEA, CIDEC,
CLSTN3, CPT1A, DAGLB, ENDOU, ENPP7, ETFBKMT, GPLD1, HCAR1, HCAR2, HCAR3, HPGD, IL1B, INS, IRS1, IRS2, LDLR, LONP2, MFSD2A, MIR127, MIR16-1, MIR195, MLYCD, MTLN, PAK4, PDE3B,
PLIN1, PLIN5, PNPLA2, PPARA, PRKAA1, PRKACA, PRKCD, RARRES2, SCARB1, SCARB2, SCT, SIRT6, SORL1, TNF, TWIST1, TYSND1

Gene list: GOBP_REGULATION_OF_LIPID_CATABOLIC_PROCESS
regulation of lipid catabolic process
Exact source: GO:0050994
